Gene set: HP_ABNORMAL_T_CELL_MORPHOLOGY
Species: Homo sapiens
Database: MSigDB 2026.2.Hs, Human Phenotype Ontology
Description: Abnormal T cell morphology. Abnormal increase or decrease of total or subset T cell count. T cells are commonly characterized as CD3+ lymphocytes, or their subpopulations, in the blood, compared to a reference range for a given sex and age-group, measured ex vivo. These may include both TCR alpha/beta and gamma/delta T cells. [https://orcid.org/0000-0002-0736-9199]
Exact source: HP:0002843

Members (143):
ACP5, ADA, AK2, AP3B1, ATM, ATP6AP2, BCL10, BCL11B, BLM, BLNK, BTK, BTNL2, CARD11, CARD9, CASP10, CASP8, CBLB, CD19, CD247, CD28, CD3D, CD3E, CD3G, CD4, CD40LG,
CD79A, CD79B, CD81, CD8A, CIITA, COPG1, COPZ1, CR2, CTLA4, CTNNBL1, CTPS1, DCLRE1C, DEF6, DIAPH1, DMRT2, DNMT3B, DOCK2, DOCK8, EPG5, EXTL3, FAS, FASLG, FCHO1, FOXN1, FOXP3,
GATA2, GUK1, HLA-DPB1, HLA-DRB1, ICOS, IGLL1, IKBKB, IKBKG, IKZF2, IL21, IL27RA, IL2RA, IL2RB, IL2RG, IL7, IL7R, IRAK4, IRF1, IRF4, ITK, ITPR3, IVNS1ABP, JAK3, KDM6A, KMT2D,
KNSTRN, LAT, LCK, LCP2, LEP, LEPR, LIG1, LYN, MAGT1, MAN2B2, MAP3K14, MCM10, MS4A1, MYC, MYD88, NBN, NCKAP1L, NFKBIA, NHEJ1, NSMCE3, OTULIN, PGM3, PIK3CD, PIK3CG, PIK3R1,
PNP, POLD1, POLD3, POMP, PRKDC, PSMB9, PTCRA, PTPRC, RAC2, RAG1, RAG2, RASGRP1, RECQL4, RFX5, RFXANK, RFXAP, RHOH, RIPK1, RNF31, RNU6ATAC, RPA1, SASH3, SEC61A1, SH2D1A, SMARCAL1,
SP110, STAT1, STAT5B, STN1, SYK, TBX2, TCF3, TNFRSF13B, TNFRSF13C, TNFRSF1B, TOM1, TOP2B, UNC119, WAS, WDR1, WIPF1, XIAP, ZAP70
